Organism: Homo sapiens
Source: MSigDB 2026.2.Hs, Human Phenotype Ontology

Members (60):
NCF2, SDHA, PRKCD, PIK3CA, IRF1, TRAF3, NUTM1, SMARCB1, P4HA2, CYBA, WT1, BCL2, NCF4, EWSR1, SMARCE1, IRF4, GLMN, TERT, AGR2, RASGRP1, BRD4, CYBC1, GNPTAB, AKT1, PORCN,
PIK3CG, HLA-B, LTBP1, BCL10, SDHB, ALK, CD4, CYBB, MAGT1, MALT1, BTNL2, BCL6, NAB2, NF2, BIRC3, SDHC, PTPN22, NCF1, SMO, SBDS, SUFU, TRAF7, FBLN5, RHBDF2, DNAJC21,
HLA-DRB1, FOXP1, PDGFB, EIF2AK4, PTCRA, EFEMP2, BAP1, HLA-DPB1, EFL1, STAT6

Gene list: HP_ABNORMALITY_OF_THE_THORACIC_CAVITY
Abnormality of the thoracic cavity
Exact source: HP:0045027
